# 500 genes up-regulated by SARS-CoV-2 in human Calu3 cells at 4h from GSE148729 untreated s1 polyA

Organism: Homo sapiens
Source: Enrichr library COVID-19 Related Gene Sets 2021
Set type: gene sets from coronavirus studies: infection signatures, host interactors and screen hits
Resource: https://maayanlab.cloud/covid19/

Genes (489):
SBF1, ADAMTS15, KLF6, BCKDHA, ZNF786, CTAGE9, MFSD2A, KRT18, INHBA, NOB1, BCL9L, PDE10A, NAV1, SDC4, ARHGAP26, SEMA3A, WSB2, WDR1, RAI14, DHX37, HAS3, CMIP, MPRIP, EIF4A3, ICOSLG,
MIOS, TOMM34, YRDC, EPHA2, ARHGAP27, POM121C, AMMECR1L, SRM, SLC26A2, CXCL3, MIDN, PUS1, NFKB2, TDG, ARHGEF2, GATAD2A, DUSP6, ABR, TIMM8A, PTPRE, IMP4, ZNF581, EREG, MAP2K3, PPIF,
ATP13A3, RHOF, BMAL2, TGM2, CISH, SMTN, DHX30, NOM1, TXLNG, ITGA2, TTLL12, GRK2, DNMBP, SEMA7A, IFNGR2, CAPRIN2, NAT10, ZNF473, TSPAN14, ADAMTS9, MAP1LC3B2, FAM89A, RARA, DOK7, NPAS2,
FKBP5, KDM6B, IER3, ZNF202, TNFRSF21, MYADM, YTHDF2, PMEPA1, UTP15, TCF7, SLC25A37, LONRF2, ESRRA, LRRC8C, KIFC3, PPAN, ALKBH8, GTF2H2C_2, OTUB2, GEMIN5, NDUFV3, BCR, RPS6KA4, RGS2, AMER1,
ABTB2, RDH13, RIOK1, FOXC2, ENTPD6, CCM2, ADORA2B, A4GALT, POLR3G, AXIN1, TNFRSF10A, MAP4K4, MLX, PDE3A, PPRC1, CCND1, KRI1, IPO4, TPST2, FAM131A, FASN, ANTXR2, NKRF, TIMCC, PDLIM7,
CDKN1A, ETS1, RUSC1, CAMSAP1, MBP, PHLDA2, VEGFA, FST, KLHL18, SERPINB2, EGFR, NWD2, NR1D1, PXN, SMURF1, MBLAC2, SOWAHC, CDC42EP2, NPIPA7, CARD10, TNFRSF10B, BZW2, CHSY1, IL4R, PHLDA1,
PRMT6, RRS1, CMTM3, RCL1, TRIM47, EPN2, SLC25A32, CCL20, ZNF408, GJB3, FRMD6, TRMT61A, CXCL8, CSK, MAP6D1, PGAM5, MAST3, ADAM19, CDV3, LAMA3, EFHD2, ZNF263, CALB2, RBM38, TSC22D1,
LRP8, ABLIM3, SFN, KCNC4, ITGA3, MUC5AC, F3, YWHAG, PUM3, TRMT5, NOL6, MYC, PPP1R15A, FOXL1, COA7, LTV1, ARHGEF18, FA2H, CHST3, TNFRSF11A, F2RL1, USP36, FGFR1, WDR43, MTHFD2,
B3GNT5, BZW1, ZACN, IL6, BAIAP2L1, GCOM1, SSH1, ADO, TMEM216, DUSP2, POGK, NXF1, ZNF296, TMCC1, ZNF12, MTAP, NIFK, ELK3, YTHDF1, CARD11, EEF2KMT, DLC1, LTBR, HPS6, AMOTL1,
HPCAL1, LRFN4, DDX31, HAGHL, ITPK1, ZNF316, DKC1, XPOT, URB1, CDC42EP3, ALKBH2, ZNF574, PHF23, GRAMD4, MTRR, MICAL2, IFFO2, MACF1, MTFMT, ETF1, ZNF639, PER2, DUSP7, TNFRSF10D, HBEGF,
TIPARP, PDP2, SYNJ2, DENND4B, HMGA2, RPL28, MSANTD3-TMEFF1, SLC25A44, ASB1, POLR1B, FHL3, SH2B3, ABHD17C, BAIAP2L2, CXCR4, SLC7A5, SOCS2, PLAT, RNF139, CDC42SE1, ERRFI1, GSPT2, DUSP5, GNA12, DCBLD2,
MOB3A, BCAR1, R3HDM4, ISG20L2, WDR75, E2F5, SYT12, QSOX2, ASAP2, TATDN2, DUSP4, ZMIZ1, TRIB1, XPO5, STC1, ODC1, NOP2, CDON, PNP, URGCP, BET1L, ZYX, AREG, BICD2, RPUSD1,
PAQR5, ARL4C, TMEM185B, IER2, ACLY, SCHIP1, MMP1, KLF13, PDCD2L, TLR4, SOX9, FERMT1, RIN1, UBASH3B, STK10, GTPBP4, KLF16, OSGIN1, MSANTD4, CDK9, NAB1, POLR3D, SERTAD1, FKBP4, ATP2C2,
ELK1, GRSF1, TNFSF12-TNFSF13, FOSL1, PSD4, SH3TC1, CDR2, GADD45A, XPO6, TGFA, NOL11, MAK16, ADRA2A, CAPN15, MYEOV, DUSP1, AKAP12, PAK1IP1, MCL1, SPRY4, SPRY2, HES1, SOCS3, CTPS1, DDIT4,
RRP15, MRTO4, FAM43A, DGKE, CCDC86, EHD1, PFKFB3, ARRDC4, E2F3, SIAE, NSUN2, HS3ST1, RRP9, ARHGAP39, AATF, AEN, PLXNA1, THBS1, CREB5, KBTBD8, ENC1, BMS1, RRP8, SLC2A1, ZNF598,
LRAT, PLEKHG3, PPP1R13L, POLR1E, E2F4, MYBBP1A, BCAR3, ST3GAL1, DKK1, TGFB1, TBC1D30, PTGER4, CDC42EP1, AMPD2, SDE2, GEMIN4, PLAUR, UBE2O, SLC25A22, BAG3, TNFAIP3, SEMA4B, SF1, NMUR2, RRP1B,
IL1B, SLC1A5, SLC20A1, KLHL21, CXCL2, ACTG1, NOP16, GPATCH4, F8A1, SERTAD2, SMOX, PDLIM4, NOP56, INPP5F, FRMD8, PHC2, TMEM201, EMP1, URB2, POLR2J2, SACS, TINAGL1, METTL8, POLR1C, LDLR,
STK40, GRPEL1, LYN, WNT7A, SNAPC4, BICD1, TXNRD3, CD274, JUN, DDX21, IGFBP4, GNPNAT1, SRSF7, RTKN, MLKL, PLAU, PWP2, SLC17A9, SH3RF1, TRAF4, RPIA, JUNB, PLEC, NIP7, NBEAL2,
FAM86B1, RASA1, RHBDF2, MAT2A, DHX34, UBE2F, LETM1, FBRSL1, CLCN2, NT5E, PPARGC1B, CDCP1, SLC45A3, JAG1, CITED4, FHL2, NPIPB3, LIF, BCL2L1, ARMC5, RAPH1, IDH3A, POLR3E, MYO10, SHC3,
PLK3, MARS2, SLC25A19, EGR1, ARID3B, GPAT3, TOR4A, HIF1A, ANGPTL4, DVL1, CHD1, HK2, FXYD5, SRF

Study: GSE148729
